regulation of store-operated calcium channel activity
Mus musculus, Gene Ontology annotations

Any process that modulates the frequency, rate or extent of store-operated calcium channel activity.

Identifier: GO:1901339
Parent terms: is a regulation of transmembrane transporter activity
Child terms with annotated genes: negative regulation of store-operated calcium channel activity (1); positive regulation of store-operated calcium channel activity (8)
Aspect: biological process
Evidence codes: ISO sequence orthology

Genes annotated directly (2):
- Plcg1 (phospholipase C, gamma 1): involved in, ISO
- Pla2g6 (phospholipase A2, group VI): involved in, ISO

Further genes annotated to more specific terms (9):
- Asph (aspartate-beta-hydroxylase)
- Bmp4 (bone morphogenetic protein 4)
- Casq1 (calsequestrin 1)
- Cracr2a (calcium release activated channel regulator 2A)
- Plcg2 (phospholipase C, gamma 2)
- Stim1 (stromal interaction molecule 1)
- Stim2 (stromal interaction molecule 2)
- Stimate (STIM activating enhancer)
- Ubqln1 (ubiquilin 1)
